Organism: Arabidopsis thaliana
Source: Gene Ontology annotations
Aspect: molecular function
Evidence codes: IMP mutant phenotype

Genes annotated directly (1):
- SCPL19 (serine carboxypeptidase-like 19): enables, IMP PMID:11696189

Further genes annotated to more specific terms (18):
- SCPL7 (serine carboxypeptidase-like 7)
- scpl1 (serine carboxypeptidase-like 1)
- scpl4 (serine carboxypeptidase-like 4)
- scpl5 (serine carboxypeptidase-like 5)
- scpl2 (serine carboxypeptidase-like 2)
- SCPL13 (serine carboxypeptidase-like 13)
- SCPL12 (serine carboxypeptidase-like 12)
- SCPL9 (serine carboxypeptidase-like 9)
- SCPL11 (serine carboxypeptidase-like 11)
- SNG1 (sinapoylglucose 1)
- scpl17 (serine carboxypeptidase-like 17)
- scpl14 (serine carboxypeptidase-like 14)
- SCPL15 (serine carboxypeptidase-like 15)
- scpl3 (serine carboxypeptidase-like 3)
- scpl18 (serine carboxypeptidase-like 18)
- scpl16 (serine carboxypeptidase-like 16)
- scpl10 (serine carboxypeptidase-like 10)
- scpl6 (serine carboxypeptidase-like 6)

GO term: sinapoyltransferase activity
Catalysis of the transfer of a sinapoyl group to an acceptor molecule.
Identifier: GO:0016752
Parent terms: is a acyltransferase activity, transferring groups other than amino-acyl groups
Child terms with annotated genes: O-sinapoyltransferase activity (19)
